transcription export complex
Homo sapiens, Harmonizome dataset COMPARTMENTS Curated Protein Localization Evidence Scores

The transcription export (TREX) complex couples transcription elongation by RNA polymerase II to mRNA export. The complex associates with the polymerase and travels with it along the length of the transcribed gene. TREX is composed of the THO transcription elongation complex as well as other proteins that couple THO to mRNA export proteins. The TREX complex is known to be found in a wide range of eukaryotes, including S. cerevisiae and metazoans. (Gene Ontology, GO_0000346)

Set type: cellular component
Association: protein-cellular component associations by integrating evidence from manual literature curation
Measurement: association by literature curation

Genes (10):
SARNP, THOC6, THOC7, THOC1, THOC2, THOC3, CHTOP, ALYREF, DDX39B, THOC5
